hsa-miR-4752
Homo sapiens, Harmonizome dataset TargetScan Predicted Conserved microRNA Targets

Link: http://www.targetscan.org/cgi-bin/targetscan/vert_70/targetscan.cgi?mirg=hsa-miR-4752
Set type: microRNA
Association: target gene-microRNA associations predicted using conserved miRNA seed sequences
Measurement: association by computational motif search

Genes (131):
PDXK DPT PJA1 CRYBA1 TRAPPC8 BECN1 ZCCHC18 GDNF RAD23B ZCCHC12 KCNMA1 TRIM67 CALD1 EIF4E ZNF81 NQO1 UBE2G1 FMOD LPAR1 WIPF3 FOXA1 CRISP1 TFB1M RFC3 TMEM108
EFR3B PICALM FAF2 PDZD2 TIA1 TMEM70 ZC3H6 AEBP2 LIMD2 TTC14 VSIG10 BCAR3 C2orf69 TOM1L2 SETD6 EMP2 PLAG1 BRWD3 KCTD16 TSC1 APPL1 CFL2 VAX1 ASB12 MAP1B
SPPL3 KCNAB1 NRXN1 EIF4B ZDHHC17 HPGDS TMEM135 ZRANB1 LRIG1 CPEB2 MICOS10 FYCO1 SYNGR1 AFF4 ARID2 GLG1 MPHOSPH8 WDR33 WNT4 RAB1A HNRNPU PABPC1L2B REEP3 TMSB4X DCX
TMSB4XP8 FCGR2A LRP6 CDH11 PHIP GRN ADAMTS5 KCNQ3 BCLAF3 ATXN1L REEP1 RAB3GAP2 SERTAD3 SHROOM3 RAB2A SEMA6A CXCL12 RBFOX2 CBX1 RYBP THSD4 PDAP1 BTG1 NCK2 PPP1CB
HECTD3 LRP5L DCP2 ADAMTS15 MAF HNRNPC NF1 RORA ZNF275 B9D2 FOXN3 LIN7C LUZP1 MTF1 ESR1 NFIA LMO4 ETV1 S1PR2 JMY GATAD2B COL19A1 AMMECR1 CAPN6 PURB
VSTM4 KPNA1 IGF1R KLHL42 OLFML2A GABRB3
